Purkinje myocyte differentiation
Rattus norvegicus, Gene Ontology annotations

The process in which a relatively unspecialized cell acquires the specialized structural and/or functional features of a Purkinje myocyte (also known as cardiac Purkinje fiber cell). These cells are specialized cardiomyocytes that receive signals from the bundle of His and innervate the ventricular cardiac muscle.

Identifier: GO:0003168
Synonyms: cardiac Purkinje fiber cell differentiation
Parent terms: is a His-Purkinje system cell differentiation; part of Purkinje myocyte development
Aspect: biological process
Evidence codes: ISO sequence orthology

Genes annotated directly (1):
- Nkx2-5 (NK2 homeobox 5): acts upstream of or within, ISO
